Organism: Candida tropicalis MYA-3404
Source: Gene Ontology annotations
Aspect: molecular function
Evidence codes: IEA electronic annotation

Genes annotated directly (1):
- CTRG_02224 (uracil-DNA glycosylase): enables, IEA

GO term: uracil DNA N-glycosylase activity
Catalysis of the cleavage of the N-C1' glycosidic bond between the damaged DNA base and the deoxyribose sugar, releasing a free base and leaving an apyrimidinic (AP) site. Enzymes with this activity recognize and remove uracil bases in DNA that result from the deamination of cytosine or the misincorporation of dUTP opposite an adenine.
Identifier: GO:0004844
Synonyms: uracil-DNA glycosylase activity
Parent terms: is a deaminated base DNA N-glycosylase activity
